Organism: Homo sapiens
Source: Harmonizome dataset Pathway Commons Protein-Protein Interactions
Set type: interacting protein
Association: protein-protein associations from low-throughput or high-throughput protein-protein interaction data
Measurement: association by data aggregation

Genes (88):
AHNAK, ANO5, ANXA1, AP1B1, AP2A1, AP2A2, AP2B1, AP2M1, AP2S1, APOB, ARMC8, ATP2A2, ATP2B4, ATP5F1A, BAIAP2, BCAR1, CANX, CAV1, CDH1, COL17A1, CSTA, CTNNA1, CTNNA2, CTNNB1, CTNND1,
DBR1, EGFR, ERBB2, FRS2, FYN, GALNT1, GIT1, GRIA2, GRIA3, GSTT1, H1-10, H2AC1, HLA-A, HNRNPH1, HSPA2, HSPA5, HSPA8, HSPA9, HSPB1, INSR, IRS1, IRS2, ITGB4, JUP, LAMA1,
LAMB1, LAMC1, LCK, MAX, MET, MYC, NELL1, NID1, PHLDA1, PPFIA1, PPFIA2, PPFIA3, PRPF40A, PTPRA, PTPRD, RBM25, RET, RPL17, RPS15, RPS26P11, RYK, SERAC1, SERPINB4, SFN, SFPQ,
SGPL1, SKIL, SLC3A2, SLC7A5, SPRR1A, SUSD1, TAF1, TRIO, UBC, VPS13A, XRN2, YTHDF1, ZNF512B

Gene set: PTPRF
protein tyrosine phosphatase, receptor type, F. The protein encoded by this gene is a member of the protein tyrosine phosphatase (PTP) family. PTPs are known to be signaling molecules that regulate a variety of cellular processes including cell growth, differentiation, mitotic cycle, and oncogenic transformation. This PTP possesses an extracellular region, a single transmembrane region, and two tandem intracytoplasmic catalytic domains, and thus represents a receptor-type PTP. The extracellular region contains three Ig-like domains, and nine non-Ig like domains similar to that of neural-cell adhesion molecule. This PTP was shown to function in the regulation of epithelial cell-cell contacts at adherents junctions, as well as in the control of beta-catenin signaling. An increased expression level of this protein was found in the insulin-responsive tissue of obese, insulin-resistant individuals, and may contribute to the pathogenesis of insulin resistance. Two alternatively spliced transcript variants of this gene, which encode distinct proteins, have been reported. [provided by RefSeq, Jul 2008] (NCBI Entrez Gene Database, 5792)
Link: http://www.ncbi.nlm.nih.gov/gene/5792
